Organism: Drosophila melanogaster
Source: Alliance of Genome Resources disease annotations
Evidence codes: IEA electronic annotation

Associated genes (2):
- ry (rosy): implicated via orthology, IEA based on Xdh (Rno)
- cnc (cap-n-collar): marker via orthology, IEA based on Nfe2l2 (Rno)

Further genes annotated to more specific terms (12):
Acer Ance Ance-2 Ance-3 Ance-4 Ance-5 Cyt-b5 gbb scw Tehao Tl Toll-9

Disease: interstitial nephritis
Inflammation of the interstitial tissue of the kidney. This term is generally used for primary inflammation of KIDNEY TUBULES and/or surrounding interstitium. For primary inflammation of glomerular interstitium, see GLOMERULONEPHRITIS. Infiltration of the inflammatory cells into the interstitial compartment results in EDEMA, increased spaces between the tubules, and tubular renal dysfunction.
Identifier: DOID:1063
Synonyms: interstitial nephritides; renal tubulo-interstitial disease; tubulointerstitial nephritides; tubulointerstitial nephritis
Parent terms: is a nephritis
Child terms with annotated genes: pyelonephritis (12)
